normal meiosis II
Schizosaccharomyces pombe, PomBase single-locus phenotype annotations

A cellular process phenotype in which the second meiotic nuclear division is normal (i.e. indistinguishable from wild type).

Identifier: FYPO:0003798
Synonyms: normal second meiotic nuclear division
Parent terms: is a normal meiotic cell cycle process

Genes whose perturbation gives this phenotype (9):
- bgs2 (spore wall 1,3-beta-glucan synthase catalytic subunit Bgs2): bgs2::his3 (disruption, Null, microscopy) PMID:11069657; bgs2delta (deletion, microscopy) PMID:10922478
- spo14 (GDP/GTP exchange factor Spo14): spo14-B221 (nucleotide_mutation, Not assayed or wild type, microscopy) PMID:12631727
- psy1 (plasma membrane SNARE Psy1): psy1-S1 (amino_acid_mutation, Not assayed or wild type, microscopy) PMID:19202289
- rdh54 (ATP-dependent DNA translocase Rdh54): rdh54-70%-deleted (other, Not assayed or wild type, microscopy) PMID:21084840
- isp3 (protein isp3): isp3delta (deletion, microscopy) PMID:24623719
- clp1 (Cdc14 family protein phosphatase Clp1): clp1delta (deletion, microscopy) PMID:17032733
- dma1 (mitotic spindle checkpoint ubiquitin ligase Dma1): dma1delta (deletion, microscopy) PMID:20980623
- thi1 (DNA-binding transcription factor Thi1): thi1delta (deletion, microscopy) PMID:16874521
- spo3 (sporulation protein Spo3): spo3delta (deletion, microscopy) PMID:11739793; spo3delta (deletion, microscopy) PMID:18550796
